PMC3921136-CIN-13-2014-021-s001.pdf-225-ZNF189 ZNF189
Homo sapiens, Enrichr library Rummagene transcription factors

Study: PMC3921136
Set type: gene sets mined from supplementary tables of open-access papers
Resource: https://rummagene.com/

Genes (64):
ZBTB18 ZBTB21 ZKSCAN8 ZNF107 ZNF117 ZNF2 ZNF202 ZNF205 ZNF207 ZNF208 ZNF213 ZNF217 ZNF219 ZNF22 ZNF221 ZNF23 ZNF235 ZNF236 ZNF239 ZNF24 ZNF248 ZNF25 ZNF250 ZNF263 ZNF266
ZNF267 ZNF268 ZNF274 ZNF275 ZNF276 ZNF277 ZNF280B ZNF280C ZNF280D ZNF281 ZNF284 ZNF286A ZNF286B ZNF287 ZNF296 ZNF3 ZNF317 ZNF484 ZNF486 ZNF490 ZNF506 ZNF561 ZNF562 ZNF595 ZNF679
ZNF708 ZNF716 ZNF718 ZNF722 ZNF726 ZNF728 ZNF729 ZNF732 ZNF735 ZNF880 ZNF90 ZNF91 ZNF99 ZPR1
